Gene list: HH
Species: Homo sapiens
Database: Harmonizome dataset CCLE Cell Line Gene Expression Profiles
Set type: cell line
Association: gene-cell line associations by differential expression of gene across cell lines
Measurement: gene expression by microarray

High expression (627):
OPRK1, UTS2B, JAKMIP1, MAP3K20-AS1, TRAV13-2, CYP1B1-AS1, MS4A6E, TNFSF14, RGS9, ANKRD26P3, C6orf58, SLC9B1, ATP12A, FANK1, BDH2, UBE2D3, SLC9B2, LINC00515, NFKB1, CISD2, IL21, TRAF1, TNFRSF8, HAND1, DPYS,
MSC, IFT54, LARP7, BBS12, HADH, NDUFAF7, TRPM6, GAR1, NCOA1, KRTAP5-9, TPRG1, SEC24B, ADGRB3, INTS12, MANBA, STRN, SGMS1, LRRC8C-DT, TTTY11, TNIK, CENPE, CCDC50, PLG, NLRP9, GPR88,
CCDC141, DNAH8, TIGIT, CD160, JAML, CCR4, LPA, VSTM2L, C1orf174, HMGN5, SMG6, STIMATE, MAOB, DDHD1, EZH2, PPA2, NSMCE2, GPR27, MIIP, AP1AR, SNX4, BLK, CD2, TBX22, CNTNAP5,
ITGB1BP1, LINC00184, LETM1, SIK3, TUBA3C, RBPJ, IKZF1, ADCY7, ADCY3, CD58, ELMO1, AIMP1, C18orf54, MBNL1, MECR, SOWAHC, TNFRSF25, ITIH4, ADAMDEC1, ADGRG5, DRC3, GPR15, SFT2D1, NANOS2, AAA1,
EGFEM1P, HNRNPLL, LINC00158, PDE4A, CEBPZ, TRAV12-1, PRDX3, ATP1A4, CEP104, OR10J1, RPS27A, ARHGAP19, ZBTB32, PAPSS1, TAS2R13, SLC39A8, LOC100129104, HHLA2, CD6, CNBD1, CMAHP, ITPK1-AS1, FARS2, LRRIQ3, LILRA5,
HTT, CHRNA6, NINJ2, NCALD, PPP3CC, WDR48, PPP1R21, RPIA, UBXN2A, SPMIP3, KCNH4, MCUB, CCDC102A, CCDC126, PRDM2, FAM241A, TNFRSF1B, HDIP1, PRL, CPOX, ASB15, PROK2, INTS9, BCAS1, WWOX,
OR7C1, TIFA, MIDEAS, SMARCA2, DOK2, ZBTB37, PLD1, CAD, HADHA, MPV17, CD5, CFAP57, LORICRIN, LAG3, MYH8, NIM1K, DHFR2, SPATC1L, SLA, ASB2, LOC100506371, ZC2HC1A, TECTA, ITPRIPL1, CYP3A7,
STPG4, ATP8A1, KLF11, MITD1, TRMT61B, DNAAF10, S1PR1, CPSF3, DRC9, SLC25A31, CDON, FOXN2, ATP8B5P, TSKS, ABCD2, HCG22, RCC1, IL2RB, SNORA61, ADM5, WDR43, MIR155HG, TSPAN33, PRMT1, EVC2,
PPP3CB, GPR52, KICS2, UGT2B17, LRRCC1, DNAH12, CPA6, WDCP, POMK, LOC401463, NOL10, BATF3, STX11, OR10C1, MTFR2, MCF2L2, MCCC2, CLEC2D, UMOD, ALOX5AP, MYO3B, JADE3, ATP4A, CD247, TAS2R40,
RIDA, CD200R1, CARM1, RAD51C, CNOT9, CLRN1, RPL11, TTN, LOC100506325, RBM26-AS1, LSS, ARL5A, KHDRBS3, WRAP73, CD4, NRG2, USP13, PPP1R7, HHAT, USP12, C16orf82, DECR1, HNRNPR, XPO7, TBX6,
APBA1, MBD4, DNAJC5B, OR10H2, CMTM7, CEP19, GALM, LDAH, LOC100507443, TNFAIP8, TMEM207, EMID1, IL23R, SRM, PASK, EXOSC7, EIF4E3, SH3KBP1, TET2, CTNNA3, APOBEC3D, FRMD8P1, ADORA3, PTPRN2, ZC2HC1B,
C9orf163, ADAM6, DNAJC18, DNAJC11, CCDC25, SLC19A2, BCKDHB, CXCL10, CAMK2D, BTG4, PEX2, POLR3G, MBD2, PNRC2, CRYBB3, NBAS, PALS2, AA06, PTGER4, COMMD8, TNPO3, SMC6, MASP2, LOC100130872, NOP14,
LOC286190, HTR1A, LOC100506098, MRPL39, NFKB2, PAICS, BEND2, GUCY1A2, TFAP4, PNLIP, REXO1, RRS1, HLA-DPB1, APOD, RRP15, ARID5A, MAP3K4, GSX1, CPO, LIME1, GABRR2, SPATA31F1, CRYBB2P1, ADGB, NCR1,
TEX13A, CNIH2, SAMD10, IL12A, OSTC, ZGRF1, TMEM143, KSR1, CDC42, DHX57, NLRP1, SEPTIN10, DGUOK, MTRF1, IFFO2, DHX35, SZRD1, LYRM4, SERPINB12, LOC151484, ADAM18, FOXP2, HSDL2, SMG7-AS1, C20orf204,
GPR25, HELB, VCF1, INSL5, ACOD1, ZC3H12D, ASIC1, RMC1, CHAC2, FLJ32154, PGLYRP3, TG, EXOC2, ASXL1, SNX20, NKAPP1, COMMD2, AMZ2P1, LOC653160, SNHG12, MIR3682, FNBP1, DHX37, SELL, CCR7,
TOX, PCDHGC4, DGKZ, HDAC3, KIF2A, RAD21, NUDT18, KDM8, UNC13C, LOC728175, DCAF13, SLBP, TEX26-AS1, PCDHGC5, DEAF1, ECE2, GRK4, CEP78, SKAP1, SMARCAL1, PIGY, HLA-DQA1, ZNF598, TMEM102, RANBP9,
HEATR5B, HIC1, PRR29, SLC7A13, LRRC55, GHRHR, CBX7, GLE1, SPMIP8, MFHAS1, UBTF, LOC283856, MLLT3, SLC9A9, RFC4, CAMK4, AFMID, PRDM10, MAK16, CHIA, EPCIP-AS1, CDC20B, PTRHD1, LRRFIP1, SLC25A41,
NUFIP1, TRIP12, MCMBP, DOK1, ZNF593, ATR, SDHB, CD226, SNHG3, TCAP, CAPZB, CD3G, GPR31, MYOC, NUP88, CAMKMT, KCNIP2, DCPS, THEMIS, SP7, MZT2A, PINX1, LOC100505501, GMEB1, GRIK1-AS1,
TEX14, H2BW2, CETP, HACD4, GPATCH11, PDE7A, THAP1, TCP1, MAS1L, CCDC116, MBOAT1, CYLD, LOC441025, CXXC4, ARHGEF9, DYNLT2, HLA-DQB1, A1BG, TBC1D25, TEKT1, IRS4, GARIN5B, RSPO1, C9orf40, PDCD4,
POFUT3, RFX5, TPTE2P6, SLC27A5, TMEM71, FRMD8, CIITA, CD74, CNBP, MCOLN2, UQCRC2, KMT2A, GTF3A, RORB, PI4K2B, ZBTB17, CYP3A43, XPO5, BORCS6, BATF, ZNF831, DUSP19, LINC00612, NOL4, CD3E,
TMEM14A, SRSF10, DNHD1, DENND3, GOLGA7, CCL5, NFKBIE, LINC00687, FGF3, GRK5, C11orf16, DIP2A, CRLF3, PPP2R2A, CCL17, SNORA64, THADA, CTRL, ADGRA3, UTS2R, TIAM2, LOC148696, LOC100506459, UNC119, RGS14,
TMEM50A, UCN3, SEC61A2, MRPL20, AVPR1A, DFFB, ZNF280C, C6orf118, MTSS1, LRRC47, SPATA13, OR2H1, FLT3LG, MYLK-AS1, CLIC2, PASD1, TTLL9, KCNAB2, CRISP1, RABGAP1L, PLK5, FCAR, ARPC5L, FLVCR1-DT, REXO4,
PANK4, CREB1, GEMIN5, TRAP1, GBA3, LOC284294, DOCK10, MTERF3, MDC1, GSX2, HUWE1, TNIP2, RAD51D, LEF1, BBIP1, NUBP1, MSH2, ATP2C1, TMEM235, GLB1L3, OPALIN, GPR171, CD3D, EPS15, LINC02907,
TRPC7, PHF2P1, DDX19A, MRPL15, ACSM1, SYNE3, TEKTL1, AIFM1, USP24, ST7-AS2, ZP2, KCND3, SNRPF, SF3B3, LCP1, CORO7, LOC100506713, MEIG1, CYP11B1, RIOK1, C10orf95, GPR132, CXCR6, HNRNPC, TTF2,
FKBP6, ORMDL3, LOC100506526, GCGR, UBE2N, CELA3B, THOP1, LOC100652911, MCM4, SLAIN1, SNRPD1, GINS4, TRAV8-6, DAZAP1, STIM1, EFCAB5, NCOA2, C1orf162, LOC100505716, CCL22, FNTA, LOC100506557, IRF4, RNF126, CDC123,
AGXT2, MSR1

Low expression (213):
HACD3, PPP4R1, KLF10, FTH1, TMEM9, MBTPS2, USP11, SOS2, CPNE3, BCL2L2, TCF12, WDR11, ANKRD11, DUSP22, SYNJ2, EIF2AK2, STAT3, ZNF395, ZFP90, BID, LUZP1, ZBED3, CLDN12, LZTFL1, PPIB,
PFKFB3, ACBD3, COMMD7, MTCH1, TANC1, RAPGEF2, SELENOS, DTX3L, NGRN, PANK1, YOD1, MAP4K3, GADD45A, ZMYM1, ZNF226, VPS37B, WHAMM, IQGAP3, CHSY1, MAN2C1, NEDD4, G6PC3, PCAT6, ZNF573, SEC11A,
FAM8A1, HMCES, ANXA4, ZNF579, DSTYK, ZNF227, USP6NL, EVI5, DNMT3B, MEF2A, ATP6V1G1, TWSG1, AGPAT1, ANKRD50, ARHGAP12, LOC100129550, MORF4L2, TBC1D1, SLC49A4, ALDH3A2, RNF111, AEN, ARFIP1, COMMD4, ELOVL6,
RAVER2, EXT2, P3H4, GSTO1, LSMEM2, CYFIP1, RAB27A, ARHGEF11, LAMP2, CLIP2, ZNF222, KIFBP, CTNNA1, ASL, RCN2, PICALM, RAB4A, SEC13, LGALSL, NEURL2, PCED1A, TMTC3, SCMH1, SNX3, ITSN1,
RHOQ, DNMBP, OCRL, ZNF230, ITM2B, H1-10, CTSB, GLCE, NELFE, NPTN, SMAGP, ZNF776, SYCP2L, DRAM1, CTBP2, PCTP, BCR, NDUFC1, TNKS2, LPGAT1, ABL2, CTNNB1, TSPAN3, MAFF, CCDC102B,
TPST2, NSMCE3, ZSCAN29, SMAD5, TEAD1, HEXB, H3-4, CCND3, PLSCR1, PKIG, NOL4L, LINC00290, ZNF468, ASB7, FBXL2, WSB2, TUFT1, IFIT5, PGRMC2, LGALS3BP, RGL2, UGCG, CLCN3, TCEAL4, NUDT16,
PAWR, LRP6, SMAD3, DLG5, ATPAF1, TCEAL8, TGIF1, S100A13, ZNF106, PLXNB2, ASAP2, MAIP1, NHSL3, DXO, PPP1R3D, ZNF354A, KLHL10, NFIL3, WASF1, SERTAD2, BAG6, LZTS2, AIG1, INTU, PECR,
KDM5B, SRP14, ST3GAL5, SH3RF1, MLXIP, EXD2, EIF2AK4, MINDY2, MARCKS, UEVLD, UBE3A, UBE2F, CCPG1, ACVR1B, VAX2, ROPN1, CST3, RFK, TM2D3, SYNJ2BP, TULP3, MOV10, ZNF426, CLEC12B, TMEM234,
LGALS8, SETD7, SLCO1B1, QNG1, RBM41, NXF5, ZFYVE16, WDR73, TOM1L1, EPHX1, TSPYL1, NEU1, PIERCE1
